Pathway: Opsins
Species: Rattus norvegicus
Database: Reactome, Enrichment Map gene sets
Identifier: 10185511
Note: members projected from human orthologs

Genes (8):
Opn1mw, Opn1sw, Opn3, Opn4, Opn5, Rgr, Rho, Rrh
